# intracellular cAMP-activated cation channel activity (GO:0005222)

Organism: Homo sapiens
Source: miEAA, GO Annotations indirect mature

microRNAs (76):
hsa-miR-4753-5p, hsa-miR-1909-3p, hsa-miR-2116-3p, hsa-miR-329-5p, hsa-miR-7158-3p, hsa-miR-5589-3p, hsa-miR-3192-5p, hsa-miR-484, hsa-miR-1207-5p, hsa-miR-3191-3p, hsa-miR-6749-3p, hsa-miR-6511b-5p, hsa-miR-3155a, hsa-miR-371b-5p, hsa-miR-6803-3p, hsa-miR-203b-3p, hsa-miR-6848-3p, hsa-miR-4494, hsa-miR-1252-5p, hsa-miR-4763-3p, hsa-miR-4748, hsa-miR-4314, hsa-miR-1324, hsa-miR-6506-5p, hsa-miR-6721-5p,
hsa-miR-372-5p, hsa-miR-6811-5p, hsa-miR-3943, hsa-miR-892c-5p, hsa-miR-3922-5p, hsa-miR-371a-5p, hsa-miR-1225-3p, hsa-miR-181d-3p, hsa-miR-6722-3p, hsa-miR-4313, hsa-miR-373-5p, hsa-miR-1-3p, hsa-miR-616-5p, hsa-miR-4731-3p, hsa-miR-3179, hsa-miR-499b-5p, hsa-miR-192-5p, hsa-miR-4646-5p, hsa-miR-124-3p, hsa-miR-125b-5p, hsa-miR-4801, hsa-miR-3611, hsa-miR-4655-5p, hsa-miR-3663-5p, hsa-miR-6827-5p,
hsa-miR-4680-5p, hsa-miR-6867-5p, hsa-miR-507, hsa-miR-3185, hsa-miR-204-3p, hsa-miR-6795-3p, hsa-miR-619-5p, hsa-miR-3155b, hsa-miR-769-3p, hsa-miR-574-5p, hsa-miR-7515, hsa-miR-486-3p, hsa-miR-4464, hsa-miR-4713-3p, hsa-miR-3177-5p, hsa-miR-450b-3p, hsa-miR-557, hsa-miR-4662a-5p, hsa-miR-133b, hsa-miR-133a-3p, hsa-miR-6089, hsa-miR-4490, hsa-miR-335-5p, hsa-miR-638, hsa-miR-6843-3p,
hsa-miR-6864-5p
